Organism: Drosophila melanogaster
Source: Gene Ontology annotations
Aspect: molecular function
Evidence codes: IBA biological aspect of ancestor; ISM sequence model

Genes annotated directly (1):
- Gat (GABA transporter): enables, IBA; ISM PMID:16916974

GO term: gamma-aminobutyric acid:sodium:chloride symporter activity
Enables the transfer of a solute or solutes from one side of a membrane to the other according to the reaction: gamma-aminobutyric acid(out) + Na+(out) + Cl-(out) = gamma-aminobutyric acid(in) + Na+(in) + Cl(in).
Identifier: GO:0005332
Synonyms: 4-aminobutanoate:sodium symporter activity; 4-aminobutyrate:sodium symporter activity; betaine/GABA:sodium symporter activity; GABA:sodium symporter activity; gamma-aminobutyric acid:sodium symporter activity
Parent terms: is a amino acid:sodium symporter activity; is a organic acid:sodium symporter activity; is a gamma-aminobutyric acid transmembrane transporter activity; is a secondary active monocarboxylate transmembrane transporter activity; is a sodium:chloride symporter activity
